Organism: Mus musculus
Source: miEAA, GO Annotations indirect mature

microRNAs (41):
- mmu-let-7b-5p
- mmu-miR-103-3p
- mmu-miR-1195
- mmu-miR-1199-5p
- mmu-miR-133a-3p
- mmu-miR-15a-5p
- mmu-miR-1896
- mmu-miR-1a-3p
- mmu-miR-208a-5p
- mmu-miR-223-3p
- mmu-miR-296-3p
- mmu-miR-297a-5p
- mmu-miR-298-5p
- mmu-miR-3089-5p
- mmu-miR-3095-5p
- mmu-miR-30e-5p
- mmu-miR-324-3p
- mmu-miR-329-3p
- mmu-miR-335-3p
- mmu-miR-340-5p
- mmu-miR-34b-5p
- mmu-miR-362-3p
- mmu-miR-381-3p
- mmu-miR-425-5p
- mmu-miR-466d-5p
- mmu-miR-466f-3p
- mmu-miR-466i-3p
- mmu-miR-466i-5p
- mmu-miR-466k
- mmu-miR-466l-3p
- mmu-miR-466l-5p
- mmu-miR-466m-3p
- mmu-miR-466o-3p
- mmu-miR-490-3p
- mmu-miR-5135
- mmu-miR-539-3p
- mmu-miR-669f-3p
- mmu-miR-758-3p
- mmu-miR-7b-5p
- mmu-miR-873a-5p
- mmu-miR-96-3p

microRNA set: insulin binding (GO:0043559)
